Organism: Xenopus laevis
Source: Alliance of Genome Resources disease annotations
Evidence codes: IEA electronic annotation

Associated genes (1):
- mlc1.L: implicated via orthology, IEA based on MLC1 (Hsa)

Disease: megalencephalic leukoencephalopathy with subcortical cysts 1
A megalencephalic leukoencephalopathy with subcortical cysts characterized by early-onset macrocephaly and delayed-onset neurologic deterioration, including cerebellar ataxia, spasticity, epilepsy, and mild cognitive decline, that has material basis in homozygous or compound heterozygous mutation in the MLC1 gene on chromosome 22q13.
Identifier: DOID:0080316
Synonyms: MLC1; MLC1-RELATED CONDITION; Van Der Knaap disease
Parent terms: is a autosomal recessive disease; is a megalencephalic leukoencephalopathy with subcortical cysts
